regulation of vacuole fusion, non-autophagic
Candida albicans SC5314, Gene Ontology annotations

Any process that modulates the frequency, rate or extent of the fusion of two vacuole membranes to form a single vacuole.

Identifier: GO:0032889
Parent terms: is a regulation of vacuole organization
Regulates: regulates vacuole fusion, non-autophagic
Child terms with annotated genes: positive regulation of vacuole fusion, non-autophagic (2)
Aspect: biological process
Evidence codes: IBA biological aspect of ancestor

Genes annotated directly (3):
- ENV7: involved in, IBA
- YPT7 (Ypt7p): involved in, IBA
- YPT72 (Rab family GTPase): involved in, IBA

Further genes annotated to more specific terms (1):
- PTC6 (type 2C protein phosphatase)
